# Charcot-Marie-Tooth disease type 1F

Organism: Homo sapiens
Source: GenCC gene-disease validity submissions

Genes (1):
- NEFL (neurofilament light chain): strong (autosomal recessive, Labcorp Genetics (formerly Invitae)) PMID:8468353 PMID:16619203; strong (autosomal dominant, Labcorp Genetics (formerly Invitae)) PMID:162280 PMID:10841809; supportive (autosomal dominant, Orphanet) PMID:20301384

Identifier: MONDO:0011902
